Gene list: MP_OVARY_CYST
Species: Mus musculus
Database: MSigDB 2026.2.Mm, Mammalian Phenotype Ontology
Description: presence of one or more fluid-filled membranous sacs within the ovary
Exact source: MP:0002016

Members (40):
Adrm1, Akt2, Bmp15, Brip1, Cav1, Cdh5, Cyp19a1, Esr1, Fanca, Fancl, Fmr1, Foxc1, Fshr, Gadd45g, Gdf9, Gja1, Helq, Hoxa5, Hsf2, Kit, Lhb, Mos, Msh5, Nobox, Nr1h3,
Ntmt1, Pcsk6, Pdcd4, Ranbp9, Rspo2, Six6, Spata22, Taf4b, Tbpl2, Tiparp, Tom1l2, Trim37, Wdr11, Ybx2, Zc3hc1
